short stature, facial dysmorphism, and skeletal anomalies with or without cardiac anomalies 1
Xenopus laevis, Alliance of Genome Resources disease annotations

A syndrome characterized by distinctive facial features including midface retrusion, short upturned nose, long philtrum, high-arched or cleft palate, and variable degrees of micrognathia and dental crowding with keletal anomalies including patterning defects of the axial skeleton, characterized by 11 pairs of ribs and brachydactyly of the fifth ray that has material basis in heterozygous mutation in the BMP2 gene on chromosome 20p12.

Identifier: DOID:0060989
Synonyms: SSFSC1
Parent terms: is a autosomal dominant disease; is a Short Stature, Facial Dysmorphism, and Skeletal Anomalies with or without Cardiac Anomalies
Evidence codes: IEA electronic annotation

Associated genes (2):
- bmp2.L (bone morphogenetic protein 2 L homeolog): implicated via orthology, IEA based on BMP2 (Hsa)
- bmp2.S (bone morphogenetic protein 2 S homeolog): implicated via orthology, IEA based on BMP2 (Hsa)
